Organism: Homo sapiens
Source: DisGeNET, all sources
Class: Disease or Syndrome

Score 0.1 to 0.3 (7):
TREX1, ADAR, SAMHD1, RNASEH2B, RNASEH2A, IFIH1, RNASEH2C

Score below 0.1, mostly text-mined (5):
- TNFRSF8 (TNF receptor superfamily member 8)
- IL3RA (interleukin 3 receptor subunit alpha)
- EIF2B5 (eukaryotic translation initiation factor 2B subunit epsilon)
- TNFSF15 (TNF superfamily member 15)
- RTRAF (RNA transcription, translation and transport factor)

Disease: Chilblains
UMLS: C0008058
